Gene list: Apolipoprotein L
Species: Homo sapiens
Database: Harmonizome dataset InterPro Predicted Protein Domain Annotations
Link: https://www.ebi.ac.uk/interpro/entry/IPR008405
Set type: protein domain
Association: protein-protein domain associations by sequence similarity to domain signatures
Measurement: association by computational motif search

Genes (7):
- APOL1 (apolipoprotein L1)
- APOL2 (apolipoprotein L2)
- APOL3 (apolipoprotein L3)
- APOL4 (apolipoprotein L4)
- APOL5 (apolipoprotein L5)
- APOL6 (apolipoprotein L6)
- APOLD1 (apolipoprotein L domain containing 1)
